# breast carcinoma

Organism: Homo sapiens
Source: DISEASES (Jensen lab), experiments channel; confidence from 1 to 5

A breast cancer that has material basis in abnormally proliferating cells derives from epithelial cells.

Genes annotated directly: confidence 1, TIGA (280):
CATSPERT, SLC29A2, WDR64, CDH2, TGFBR2, RASL10A, RCCD1, KLHL38, SV2A, AP5B1, EFNA3, EBF2, CCDC159, EPS8L3, WDR43, ZBTB7B, ADAP2, EMID1, INCENP, RNF115, TMEM205, FURIN, DIP2A, FLAD1, GCNT2,
GNAI3, BRI3, PIAS3, MAT2A, GSTM5, FEZ1, TTC28, SPEN, WNT3, MAN2A2, YIF1A, ARL8A, SMG9, ZBTB17, INHBB, NCOA1, USP39, MARCHF11, RHBDD3, TOGARAM2, PTPN7, EIF2S2, RIN1, FOXF2, N4BP2L2,
RSPO3, SCGB2A1, GSTM3, BCL2L11, EFEMP2, TBX3, SF3B4, TRMT61B, CBX4, DGLUCY, TENT5A, TPCN2, EFNA4, VPS33B, ACOXL, MCUR1, LENEP, FOSL1, FGF7, CTSW, FRY, DNER, TMEM74, GGCX, AMPD2,
AP4B1, CCNE1, TMEM151A, ENPP7, H2BC21, RALB, DAZL, TMEM150A, PTPRD, FES, PACS1, OLFML3, TSPAN16, FOXQ1, ADCY9, FAM131C, CUX2, NR2E3, ATP6AP1L, NDUFA13, FAM91A1, SNX32, CD248, GATAD2A, L3MBTL3,
CHST9, PCNT, CBX2, BRMS1, SWSAP1, CLCNKA, ASIP, ANXA13, N4BP2L1, SUB1, CDCA2, CD160, DCST1, MRPS30, RSBN1, CFAP20DC, PLPPR2, H2AC20, RALY, RANBP9, ALCAM, CMSS1, LGR6, TEFM, HCN1,
IRGC, PDE4D, PMVK, RNF135, CNIH2, EMB, LRRC37A2, EPOR, UBE2T, KLF4, AHCY, UNC45A, FIBP, VAMP5, SRARP, GPR37L1, EXO1, PKNOX2, RNF146, MCHR1, H4C15, PYGO2, SAMD3, RUNX1, DCST2,
EIF3H, HNF1B, CASTOR2, NOL7, SLC14A2, LYPD5, SFTPB, BOLA1, ECHDC1, NT5C1B, SLC24A4, CDCA7, LMO4, HDDC3, MAP3K20, SNRPE, NSF, ZNF404, NPAS4, ANTXR1, TRPS1, FILIP1L, SRL, EWSR1, OVOL1,
BRCA2, SPDYA, HIPK1, DMAC1, OSR1, SKIDA1, KCNN4, GSTM2, MUS81, NRIP1, DCLRE1B, PLCL2, DLX1, KCNH7, POLR3C, MCM3AP, ZAR1L, SUGP1, ANGPTL8, SMC2, BECN2, CLIC6, RAB3C, CFL1, YBEY,
H2AC21, FAM227B, RNASEH2C, ATAD5, PID1, ITGA6, EXT2, ZNF596, ZNF217, KLC2, CBX8, PRC1, ANKRD35, DLX2, DDX52, TMEM244, DTWD1, DMRTA1, SHC1, ZC3H11A, ATP2B4, FGF19, ITSN2, RGL3, C19orf12,
ZNF283, C2orf68, GSTM1, GADL1, RPS6KC1, TFAP2A, PPP4R3A, MTAP, RAB3D, PSMD6, VAMP8, RBBP8, DOCK6, ADAM15, PTPN22, GSTM4, ATXN7-2, MTMR11, LGMN, THSD4, NUDT17, RNF181, GNAT2, PDZK1, ZBED6,
C21orf58, OR4F21, PBXIP1, LAX1, KAT5, CRLF3, SCGB1D1, CLCNKB, PPP1CB, WNT9B, BAIAP2L1, METAP1D, CCDC194, CKS1B, MAU2, ALX4, RIN3, CCDC85B, BCL2L15, OTUD7B, GAS2L1, ARRDC3, RAB1B, KREMEN1, TSSK6,
KCNU1, B4GAT1, TRHR, HSPB7, LEKR1

Genes annotated directly: confidence 2, TIGA (112):
- PPIF (peptidylprolyl isomerase F)
- ADSL (adenylosuccinate lyase)
- MRPL23 (mitochondrial ribosomal protein L23)
- CASP10 (caspase 10)
- CCDC88C (coiled-coil and HOOK domain protein 88C)
- ZNF365 (zinc finger protein 365)
- SIAH2 (siah E3 ubiquitin protein ligase 2)
- RAD51B (RAD51 paralog B)
- FTO (FTO alpha-ketoglutarate dependent dioxygenase)
- ATG10 (autophagy related 10)
- SLC4A7 (solute carrier family 4 member 7)
- LSP1 (lymphocyte specific protein 1)
- USHBP1 (USH1 protein network component harmonin binding protein 1)
- LTO1 (LTO1 maturation factor of ABCE1)
- KCTD1 (potassium channel tetramerization domain containing 1)
- ITPR1 (inositol 1,4,5-trisphosphate receptor type 1)
- JAZF1 (JAZF zinc finger 1)
- LRRC25 (leucine rich repeat containing 25)
- DFFA (DNA fragmentation factor subunit alpha)
- SLC25A21 (solute carrier family 25 member 21)
- PAX9 (paired box 9)
- C5orf67 (chromosome 5 putative open reading frame 67)
- ERBB4 (erb-b2 receptor tyrosine kinase 4)
- LRRN2 (leucine rich repeat neuronal 2)
- TET2 (tet methylcytosine dioxygenase 2)
- EBF1 (EBF transcription factor 1)
- STXBP4 (syntaxin binding protein 4)
- ZMIZ1 (zinc finger MIZ-type containing 1)
- HLF (HLF transcription factor, PAR bZIP family member)
- RPGRIP1L (RPGRIP1 like)
- ATE1 (arginyltransferase 1)
- ANO8 (anoctamin 8)
- C11orf65 (chromosome 11 open reading frame 65)
- HNF4G (hepatocyte nuclear factor 4 gamma)
- ESR1 (estrogen receptor 1)
- DCPH1 (damage control phosphatase 1)
- USE1 (unconventional SNARE in the ER 1)
- ISYNA1 (inositol-3-phosphate synthase 1)
- PEX14 (peroxisomal biogenesis factor 14)
- RPS23 (ribosomal protein S23)
- MIER3 (MIER family member 3)
- NEK10 (NIMA related kinase 10)
- TERT (telomerase reverse transcriptase)
- CCDC91 (coiled-coil domain containing 91)
- TAB2 (TGF-beta activated kinase 1 (MAP3K7) binding protein 2)
- TNNT3 (troponin T3, fast skeletal type)
- GDF15 (growth differentiation factor 15)
- FKBP8 (FKBP prolyl isomerase 8)
- ELL (elongation factor for RNA polymerase II)
- TOX3 (TOX high mobility group box family member 3)
- MRTFA (myocardin related transcription factor A)
- CORT (cortistatin)
- MLLT10 (MLLT10 histone lysine methyltransferase DOT1L cofactor)
- TNNI2 (troponin I2, fast skeletal type)
- GLRA3 (glycine receptor alpha 3)
- MYO9B (myosin IXB)
- ADAM29 (ADAM metallopeptidase domain 29)
- TCF7L2 (transcription factor 7 like 2)
- SETBP1 (SET binding protein 1)
- SGSM3 (small G protein signaling modulator 3)
- CDYL2 (chromodomain Y like 2)
- POGLUT3 (protein O-glucosyltransferase 3)
- NR2F6 (nuclear receptor subfamily 2 group F member 6)
- GTPBP3 (GTP binding protein 3, mitochondrial)
- CLPTM1L (CLPTM1 like)
- TPK1 (thiamin pyrophosphokinase 1)
- SLC6A19 (solute carrier family 6 member 19)
- BABAM1 (BRISC and BRCA1 A complex member 1)
- SLC6A3 (solute carrier family 6 member 3)
- STRADB (STE20 related adaptor beta)
- CDKN2A (cyclin dependent kinase inhibitor 2A)
- MDM4 (MDM4 regulator of p53)
- FLACC1 (flagellum associated containing coiled-coil domains 1)
- ANKLE1 (ankyrin repeat and LEM domain containing 1)
- ERICH6 (glutamate rich 6)
- COX11 (cytochrome c oxidase copper chaperone COX11)
- TAX1BP1 (Tax1 binding protein 1)
- CASP8 (caspase 8)
- CENPS (centromere protein S)
- CCND1 (cyclin D1)
- PGD (phosphogluconate dehydrogenase)
- MRPL34 (mitochondrial ribosomal protein L34)
- GPR68 (G protein-coupled receptor 68)
- POU5F1B (POU class 5 homeobox 1B)
- PTHLH (parathyroid hormone like hormone)
- PGPEP1 (pyroglutamyl-peptidase I)
- FGFR2 (fibroblast growth factor receptor 2)
- SYT8 (synaptotagmin 8)
- NKX2-8 (NK2 homeobox 8)
- NOBOX (NOBOX oogenesis homeobox)
- DDA1 (DET1 and DDB1 associated 1)
- NTN4 (netrin 4)
- OR2A1 (olfactory receptor family 2 subfamily A member 1)
- CDKN2B (cyclin dependent kinase inhibitor 2B)
- EXPH5 (exophilin 5)
- DYNLRB2 (dynein light chain roadblock-type 2)
- CCDC170 (coiled-coil domain containing 170)
- SETD9 (SET domain containing 9)
- SLC6A18 (solute carrier family 6 member 18)
- ABHD8 (abhydrolase domain containing 8)
- USP44 (ubiquitin specific peptidase 44)
- OCEL1 (occludin/ELL domain containing 1)
- SSBP4 (single stranded DNA binding protein 4)
- DNAJC1 (DnaJ heat shock protein family (Hsp40) member C1)
- ARHGEF5 (Rho guanine nucleotide exchange factor 5)
- TRAK2 (trafficking kinesin protein 2)
- KXD1 (KxDL motif containing 1)
- SYNE1 (spectrin repeat containing nuclear envelope protein 1)
- MAP3K1 (mitogen-activated protein kinase kinase kinase 1)
- PIK3C2B (phosphatidylinositol-4-phosphate 3-kinase catalytic subunit type 2 beta)
- TOM1L1 (target of myb1 like 1 membrane trafficking protein)
- PLVAP (plasmalemma vesicle associated protein)

Identifier: DOID:3459
Synonyms: breast carcinomas; carcinoma of breast; human mammary carcinoma; human mammary carcinomas; mammary carcinoma
Parent terms: is a breast cancer; is a carcinoma
